Gene list: increased liver tumor incidence
Species: Mus musculus (genes given as human orthologs)
Database: Harmonizome dataset MPO Gene-Phenotype Associations
Description: greater than the expected number of neoplasms in the liver, usually in the form of a distinct mass, in a specific population in a given time period (Mammalian Phenotype Ontology, MP_0008019)
Link: http://www.informatics.jax.org/searches/Phat.cgi?id=MP:0008019
Set type: phenotype
Association: gene-phenotype associations from phenotyping studies of knockout mice
Measurement: association by various assays depending on phenotype

Genes (83):
ABCB4 ACOX1 AHR ANXA7 APC ATAD5 ATM ATP11C AURKA AURKB BECN1 BHLHA15 BHMT BRCA1 BUB1 BUB1B CAT CBX7 CCNDBP1 CCNG1 CDC20 CDKN1A CERS2 CUL9 DNA2
EAF2 ENTPD5 FAH FANCM FASLG FBXO4 FHIT FOXM1 FZR1 GNMT GTF2IRD1 HIC1 HTATIP2 IQGAP2 LZTS1 MAD1L1 MC4R MCM4 MCM9 MIR122 MSH2 MZF1 NBN NCOA5 NF1
NR1H4 NUDT1 PINX1 PLK3 PRDX1 PRKAR1A PSMB9 PTEN RASSF5 RGPD1 RINT1 S100A4 SAV1 SIRT2 SMURF2 SOCS1 SPTBN1 SRPX STAG1 STK11 TNK1 TP53 TPX2 TRIM24 TRIM62
TSC1 TSC2 TSPAN33 TXNIP UACA USP44 VHL XPA
